# histone H3K14 acetyltransferase activity

Organism: Canis lupus familiaris
Source: Gene Ontology annotations
Aspect: molecular function
Evidence codes: IEA electronic annotation

Catalysis of the reaction: acetyl-CoA + histone H3 L-lysine (position 14) = CoA + histone H3 N6-acetyl-L-lysine (position 14).

Genes annotated directly (1):
- BRPF3 (bromodomain and PHD finger containing 3): contributes to, IEA

Genes annotated directly: enables, IEA (4):
- GTF3C4 (general transcription factor IIIC subunit 4)
- KAT6A (lysine acetyltransferase 6A)
- KAT6B (lysine acetyltransferase 6B)
- KAT7 (lysine acetyltransferase 7)

Identifier: GO:0036408
Synonyms: histone acetylase activity (H3-K14 specific); histone acetyltransferase activity (H3-K14 specific); histone H3-K14 acetyltransferase activity; histone lysine N-acetyltransferase activity (H3-K14 specific)
Parent terms: is a histone H3 acetyltransferase activity
